Relations of Homo sapiens CCDC141 in curated interaction databases, through Pathway Commons

CCDC141 interacts with C7 (BioGRID) [PMID 33961781]; CHAT (IntAct) [PMID 32814053]; DHRS2 (IntAct/BioGRID) [PMID 30021884]; DISC1 (IntAct/BioGRID/HPRD) [PMID 12812986, 20956536]; EFHD1 (BioGRID) [PMID 33961781]; EZH2 (BioGRID) [PMID 27634302]; FGFR3 (IntAct) [PMID 32814053]; FLNA (IntAct) [PMID 32814053]; GSN (IntAct) [PMID 32814053]; HOMER3 (IntAct/BioGRID) [PMID 32296183]; KIF1B (IntAct) [PMID 32814053]; MAT2A (IntAct) [PMID 32814053]; MYL9 (IntAct) [PMID 20956536]; PIAS4 (IntAct) [PMID 32814053]; PRPS1 (IntAct) [PMID 32814053]; RRAD (IntAct/BioGRID) [PMID 23414517]; SUZ12 (BioGRID) [PMID 27634302]; TSC22D2 (BioGRID) [PMID 27337956]; USP7 (IntAct/BioGRID) [PMID 35044719]; WFS1 (IntAct) [PMID 32814053].